benign recurrent intrahepatic cholestasis 2
Mus musculus, Alliance of Genome Resources disease annotations

A benign recurrent intrahepatic cholestasis characterized by autosomal recessive inheritance that has material basis in mutation in the ABCB11 gene on chromosome 2q31.

Identifier: DOID:0070232
Synonyms: benign recurrent intrahepatic cholestasis 2 (BRIC2); benign recurrent intrahepatic cholestasis type 2; BRIC2; BRIC type 2
Parent terms: is a autosomal recessive disease; is a benign recurrent intrahepatic cholestasis
Evidence codes: IEA electronic annotation

Associated genes (1):
- Abcb11 (ATP-binding cassette, sub-family B member 11): implicated via orthology, IEA based on ABCB11 (Hsa)
